microRNA set: IQSEC2
Species: Homo sapiens
Database: miEAA, NPInter mature

microRNAs (17):
hsa-miR-1293, hsa-miR-4267, hsa-miR-635, hsa-miR-135a-5p, hsa-miR-216b-5p, hsa-miR-134-5p, hsa-miR-663b, hsa-miR-149-3p, hsa-miR-150-3p, hsa-miR-135b-3p, hsa-miR-2114-3p, hsa-miR-92a-2-5p, hsa-miR-1233-3p, hsa-miR-637, hsa-miR-328-3p, hsa-miR-574-3p, hsa-miR-3118
